NOTO (notochord homeobox)
Homo sapiens, ChEA3 tissue library, osteoblast

Content: genes co-expressed with the factor in samples of this tissue

Co-expressed genes (300):
HINFP, TSLIG3C, SPIRE2, ANKRD62, RNFT2, C6orf141, GBP4, RP11-849H4.2, CEACAM1, ZNF716, MED9, C15orf40, LRTOMT, MRPS5, CFAP251, SIRT5, SPRYD4, GSDMA, MCF2L2, BNIP3P37, TAF8, IKZF3, RPS6P20, SLC16A10, P2RX5-TAX1BP3,
RP4-701O16.5, APOBEC3G, NIBAN3, FAM74A4, ASB3, SLC52A1, ORC4, SH2D3A, CCDC198, ZNF774, SLC11A1, DNAAF1, SCIMP, GNG4, SFI1, METTL21A, AP4S1, PINLYP, NDUFV3, FDXR, BNIP3P28, SULT2A1, TNFRSF9, IL40, GRAMD4P3,
TCF23, CHRNA7, ASB18, MFSD2B, TVP23C, ZBTB8B, RPL29P25, CYTH4, GPS2, NUGGC, RPL21P122, STAP2, AC110926.4, ARL17B, PGPEP1, ABHD1, RP11-10O17.1, PYHIN1, CHST12, AL049794.1, UPB1, C4orf36, DAND5, MYO15A, NSG1,
BDH1, ATAD3C, CFAP92, CFAP54, SYTL1, USHBP1, VWA5B1, CEACAM22P, MAP3K15, SLC27A5, ZC3H12D, RPS6KA5, MORN3, RPUSD4, SSTR2, IL12RB1, CENPB, PTPN7, HMGB1P39, LCK, HNRNPA1P54, XKR4, VSIG1, AFMID, H2BC26,
LIN28A, PRSS27, CEP43, RUNDC3A, CIMIP5, GSTO2, BCAS4, CYP4F8, ITGAL, IYD, CASP10, PXMP4, KLHL6, SPACA6, KLB, FCAR, SAG, CFAP107, MEFV, RND2, SLC35E3, ZNF891, CABP4, SIDT1, MTFMT,
FAM221A, OLA1P3, MOGAT3, WDPCP, DUSP28, MTCO1P25, RP11-308D16.2, RP11-153M7.3, SPATA21, SCLY, BTNL9, GREB1, AK7, TMEM116, ZNF620, CFAP221, AGBL1, LAIR1, ACBD7, KIR3DX1, TLCD3B, HAP1, ANKLE1, CA11, CTB-134H23.3,
SLC37A2, TMEM52B, CYP4B1, MACC1, AKR1D1, CACNG8, SLC9A4, MYO1F, RP11-566K19.12, TMEM105, RP11-2I17.1, IGHVII-30-43, ATP1A4, IGHVII-20-3, NOTCH4, CH17-60O17.11, IGHVII-44-2D, OPHN1, LRRC69, SLC14A2, AP005901.1, YWHAQP5, CYB5R5, PCDH11X, CCL5,
CTC-479C5.12, TMEM266, PCDH11Y, SPN, PABIR3, RP11-216M21.1, PRRG4, MGAT4C, SLC24A4, C12orf60, MMACHC, CA5A, CD33, ZNF665, SIGLEC10, AL354828.2, BORCS8, HBG2, MOG, CACNA1F, AC073065.3, DPY19L2P2, AL645728.1, ZNF169, GIMAP1,
ADIPOQ, MYT1L, SLC12A3, COQ4, MTO1, SLC28A2, HP, MYH16, C2orf81, AC090154.1, MYOZ3, GNL1, SLC15A3, LYPD5, KLRD1, ZNF90, RBM22P2, ARL5C, HAMP, RTBDN, CFAP74, ELOCP33, PADI4, MROH7, LY9,
MAST1, KLC3, SLFN12L, CTC-281F24.3, NOPCHAP1, DOCK8, LRMDA, PLEKHA4, SACK1F, HTN3, PPP5D1P, GAB2, ZNF707, C2CD3, DRAXIN, WDR74, CNDP1, PSMG4, NCKAP1L, ALDH1L1, SLC3A1, ACKR2, SLC22A11, CRX, RP11-169L17.3,
STARD10, RP11-192H23.4, GUSBP3, TMEM40, LAT2, SVOP, GFOD2, MUC5B, NECTIN4-AS1, CLN3, CASP16P, C1orf115, AC019109.1, APOBEC3A, TOGARAM2, CYSLTR1, HYKK, ZIM3, PTH2R, GGT6, CRIPTO, RP11-47I22.4, CCDC122, AL353898.1, HLA-DQA1,
PIGR, REDIC1, ZNF554, FAAP20, VWA7, GFI1B, TASL, SLC25A45, SVOPL, RP11-124D2.7, FBXW4, POU2AF1, PALM3, ZNF101, GPR82, CDHR4, RP11-270M14.1, INGX, TCEANC2, GLIPR1L2, ZNF26, TRIM41, CCDC125, NFKBIB, CTD-3088G3.8
